microRNA set: positive regulation of neuron death
Species: Mus musculus
Database: miEAA, miRPathDB GO Biological process mature

microRNAs (1):
- mmu-miR-2861
